Transcription factor: ALX3 (ALX homeobox 3)
Species: Homo sapiens
Database: ChEA3 tissue library, endocrine glands
Content: genes co-expressed with the factor in samples of this tissue

Co-expressed genes (300):
RPSAP41, RP11-73B2.6, TSSK1B, DDN, RP11-204M4.2, AC010547.9, CTD-2547E10.6, RP3-465N24.5, REP15, RP11-369J21.13, RP11-23J9.6, ENPP7P4, DEFB109D, XXBAC-BPG32J3.20, BMS1P3, PPP1R2, RP11-303G3.6, RP5-937E21.8, RP11-382B18.5, ZNF705A, ZNF705EP, ADAM7, ANKRD62P1, RP11-794P6.2, MICE,
CXorf51B, PPP1R2B, RPS21P4, PARP4P3, BP-2171C21.2, RP11-495P10.10, FAM236A, RP11-266K4.1, RNY4P13, OR2C3, DEFB109A, RP1-172N19.1, RP11-402G3.3, MRPL35P3, TDH, NBPF5P, RP11-903H12.5, GREP1, SLC25A24P1, RP11-322N21.2, GUCY2C, AC096579.13, RP11-403I13.4, C16orf82, CCDC179,
XX-FW81066F1.2, TEX21P, PGBD4P3, HCG27, CALML3, RP5-905H7.10, HSFY2, RP11-84A14.6, CYP4F25P, TRBV27, UGT2B17, TP53TG3, CATSPERZ, MIPEPP3, DEFB109B, RP11-402G3.5, RNF2P1, ULK4P1, CFAP99, CAPN3, BMS1P21, RP11-343C2.7, PFN1P6, AC090958.5, PRB3,
ENPP7P3, ZNF512, RNASE11, SAA2-SAA4, TUBA3C, RP11-249L12.1, PPP1R2P1, RP11-141C7.5, RPL23AP1, RP11-322E11.6, RP11-551L14.8, RP11-96L14.8, CTD-2313N18.7, ACOT6, H3-4, OR6E1P, AC098826.5, RP11-262H14.11, AC213203.1, MMP12, MCHR2, TRGV2, AC007875.2, RP11-392E22.5, CH17-472G23.1,
CLDN34, LA16C-306E5.2, RP11-141C7.2, ENPP7P1, SCAMP1, CTD-2285G11.1, GS1-259H13.13, KLRA1P, PTCHD3P1, ZCCHC18, SYNM, KIAA0040, IFITM4P, IFNG, RP11-403F21.4, PPP1R2P2, PCBP2, RP11-104H15.12, ZBTB32, RP11-27I1.4, BMS1P4, RP11-119D9.4, PRSS51, ADAM5, RP11-55J15.2,
XXBAC-BPG181B23.6, TEX12, RP11-645C24.4, AC092835.2, AC005779.2, CDR1, MT1X, RP11-23J9.7, ATE1OSP, RP11-508N22.9, SPINK7, KIZ, OFD1P6Y, CDIPTOSP, RP11-146B14.1, RP11-368M16.7, RP11-206L10.8, OR10R2, ANTXRL, ALG1L2, RP11-248C1.3, CD99P1, TTC36, LY6L, LDC1P,
VXN, AC027682.1, MAL2, COCH, RP11-403P17.5, SMURF2P1, TRPC5OS, TUBA3D, RP11-123K3.4, TRGV3, OR10R3P, ANTXRLP1, DEFB131A, RP11-213G2.1, ANKRD18DP, RP11-702H23.2, AL450992.6, CTD-2666L21.1, CLEC12B, C5orf67, RP11-295P9.13, AC131097.4, PLGLB2, AC009120.3, RNASE4,
MED28P7, PFN1P4, NBPF4, RP11-50E11.2, ATXN3L, C1QTNF9B, MT1DP, RPSAP65, RP11-611O2.3, IL21, RP11-77K12.5, RP11-451G4.2, MBL1P, TTC4P1, FXYD6-FXYD2, RP11-746M1.2, RP11-131M6.1, HAPSTR1, CCPG1, CFAP47, ULK4P2, BMS1P7, RP11-506K19.1, ERLEC1P1, LILRA3,
DCAF8L2, RBMY1A1, RP11-236F9.2, RNASE2, VPS11, PDZK1P1, CST13P, ADGRG3, PFN1P3, FRG2KP, IGHE, STRIP1, IDI2, TSSK2, AC023908.1, KRT89P, SSPN, PRM2, H3P4, MGAM2, POLDIP2, TMEM202, SPEM1, LMAN1L, AC018804.6,
DNAJB8, RP11-553K23.2, AC007272.3, RP11-15B24.3, SORD2P, RP11-157L3.6, RP4-777O23.3, ZNF518A, CTD-2134P3.2, KCNJ10, RP11-407P15.1, HMGB1P35, CMTM2, ANG, RBBP4P2, C16orf46, DES, FAM90A2P, RP11-1223D19.2, AC243790.1, CXorf49, CXorf49B, RP11-1223D19.1, FAM90A26, RP11-419C5.2,
RP11-100G15.10, LBX1, RP13-210D15.4, ACSM5P1, DPYS, RP11-885B4.2, AP005242.1, PARGP1, GS1-600G8.4, RP11-408E5.4, ADAD2, RP11-250H24.2, OR7E101P, OR6F1, STAC3, RP11-106M3.2, ANOS2P, MRPS31P4, UCHL3, CH17-478G19.2, CASP8AP2, ST7, GRIP2, AGAP10P, RP13-33H18.1,
MS4A15, NKAPP1, CDRT15, TMED11P, CALHM6, SEC22B, GFOD3P, BP-2189O9.2, ATP8A2P1, ZNRF2P2, SERTM2, RPL23AP51, C1QTNF9, SLC30A5, BBOF1, GLUD1P2, IQCF5, RP11-815J4.6, IGKJ2, PRM1, PFN1P8, ZP3RP, CSPG4P10, RP11-43F13.1, NUPR2
